hyaluronan metabolic process
Homo sapiens, Harmonizome dataset GO Biological Process Annotations 2023

The chemical reactions and pathways involving hyaluronan, the naturally occurring anionic form of hyaluronic acid, any member of a group of glycosaminoglycans, the repeat units of which consist of beta-1,4 linked D-glucuronyl-beta-(1,3)-N-acetyl-D-glucosamine. (Gene Ontology, GO_0030212)

Link: http://amigo.geneontology.org/amigo/term/GO_0030212
Set type: biological process
Association: gene-biological process associations from curated gene annotations
Measurement: association by literature curation

Genes (15):
ABCC5, CD44, CEMIP, CEMIP2, FGF2, HAS1, HAS2, HAS3, HYAL1, HYAL2, HYAL4, IL1B, SPAM1, TGFB1, TNFAIP6
